Organism: Homo sapiens
Source: Rat Genome Database disease ontology annotations
Evidence codes: IAGP association of genotype and phenotype; ISS sequence or structural similarity

Genes annotated directly (1):
- DZIP1 (DAZ interacting zinc finger protein 1): IAGP from ClinVar; IAGP from OMIM; IAGP from ClinVar PMID:25741868; 1 more

Disease: spermatogenic failure 47
A spermatogenic failure characterized by asthenoteratospermia,reduced sperm concentrations, and immotile spermatozoa with short or absent flagella as well as centriolar abnormalities that has material basis in homozygous or compound heterozygous mutation in the DZIP1 gene on chromosome 13q32.1.
Identifier: DOID:0112175
Synonyms: SPGF47
Parent terms: is a autosomal recessive disease; is a spermatogenic failure
